# TEAD4 22529382 CHIPSEQ TROPHECTODERM MOUSE

Organism: Mus musculus (genes given as human orthologs)
Source: ChEA3, literature ChIP-seq library
Content: genes bound by the factor in one published ChIP-seq study

Putative targets (1895):
TTC21B, POU6F2, ELMOD1, F11R, PITPNM2, ABCB8, SLC11A2, TUBGCP3, TMEM255A, MAP2K4, CASR, ALG14, ASCC2, PBX1, NPFFR1, IKBKG, FGF16, SNX29, EXOC6B, CHTF8, RPS6KB1, CBLIF, ADGRL3, CENPC, USP37,
ANLN, PACSIN2, CACNB4, FZD8, CACHD1, TADA2A, IMPG2, CTNNA3, STK4, ANKS1B, FGD3, PAIP1, PPP2R5C, GATC, RYR1, CHSY3, MAP2K1, TCF4, ST6GALNAC5, SYNE2, CERS6, HIRA, NEDD4L, XKR4, NARS1,
DLGAP4, NCOA3, SACM1L, SMAP2, ATP5MC3, ERP29, NMT2, AK7, ARRDC1, PADI6, BCAR3, NR5A2, SHROOM3, PRKCE, PLCB4, TTC23, ANO1, STARD8, ARHGAP22, DNAAF10, DDO, SLC12A8, BMAL1, PCDH8, UBE2O,
RSRC1, PDE4D, SOX5, RHOD, PDE11A, TWSG1, USP53, DOT1L, PDE8A, CDH3, SLC25A16, LSM11, FBN2, SLC30A8, ACAN, INO80, RAB34, GAS7, RIMS2, CFAP251, FAT1, DYNC1I2, EDNRB, ITGB4, GOLPH3,
HTRA1, TRRAP, GREM2, MKRN1, TECTA, TBXAS1, MAML1, SOX6, CHN1, BAZ2B, CACNG8, ELAC2, TPST2, AGL, CRLF2, NUCB2, NCAPD3, SGCE, PDXDC1, LRP1B, MGAT5, ITFG1, CDCA4, APC, SQOR,
CDC27, HSF2BP, GLG1, ESR2, PRSS48, INPP1, IGSF3, EIF3H, PRKCI, HCRTR2, TRIM71, AHCTF1, KIRREL3, CYP19A1, NIPSNAP3B, DCAF7, PARP4, RPS6KA5, ANAPC1, LRRC14, CHST3, OPRD1, PCSK2, PDGFB, CHMP3,
LAPTM4B, PADI1, CD320, PLPBP, CACNA1E, RBM45, TBCA, RAP1GAP2, NME4, AIFM2, TNFAIP8, ETNPPL, MBNL2, PLD1, JUNB, CDK19, CHD9, IP6K1, EFCAB5, ACADSB, TOX3, ESCO1, ULK2, CELF2, LIN54,
SOX7, POU2AF1, RTF1, TBL1XR1, HP1BP3, LRRC8D, ADGRG6, NRF1, ESRRG, RBM14, SPTLC1, CFAP52, FGFR2, GREB1, FAM193A, FMN1, SIK3, DLEU2, SPATA4, CLRN2, GATA4, KIF5C, FKBP9, NSMCE1, WWC1,
SCYL3, NT5DC3, DDX19B, PALLD, ATP2B2, NUMB, EXO5, MCCC2, AFAP1, GRSF1, IKZF2, CDC40, NF2, TUBA1C, AMOTL2, PPT1, AUTS2, LMNB1, SEC61A2, PKN2, FAT3, SYDE2, UNCX, PRICKLE1, DNAJC24,
DPYSL5, UPP2, TSHZ1, GTF2IRD1, CEP164, TBC1D31, SEC24C, CDH23, SMAD5, SNTB1, KCMF1, USP22, UST, SPART, CRPPA, RADIL, PCSK1N, RUNX1, ORMDL1, KCNK10, ITPR2, STRA6, SLC30A9, APBB2, LAMA3,
UBAC2, FCHO2, COL22A1, CASS4, SKAP1, CFAP57, LGMN, YARS2, USP29, MIA2, CHRM3, SEMA6D, TBCK, AGGF1, GAS2L3, SLIT3, SCML4, ABCB9, PPARA, DYNC2LI1, CREBL2, ULK4, TIMM8B, SFT2D2, CSGALNACT1,
BIRC6, PNRC1, SLC7A8, CAMSAP2, RNF111, GLA, ZIC2, SGK1, SAE1, ING3, NRG2, RBMS3, TRPC5, TMEM65, NUFIP2, SCN7A, PPIL1, RBFOX1, MLC1, MAN2A1, CTNND2, SPG11, GCA, COL13A1, PLEKHM3,
CHRAC1, ASIC2, ABL1, ZMYND11, JKAMP, PHACTR4, PIK3C2G, CUL5, UBE3D, TCF7L2, ATF3, ANKRD10, ALKBH3, UPF3B, DIP2C, TRIM54, BABAM2, PTPN9, MAGI1, MED12, FKBP5, SLC22A5, PRTG, DNM1L, TRAPPC5,
INTU, TRMT10A, NUDCD3, PRRC2B, CEP152, COMMD7, PHAX, IFNAR1, ANK2, DLGAP1, CNOT9, AHNAK, HOXD3, SFMBT2, ZFP1, PRKD1, FNBP1, CTR9, SH3D19, NME7, FTO, SORL1, ITGB6, SMCHD1, REEP1,
ARHGAP39, FZD3, TTC19, NUBPL, STRADA, UPF1, FAM20A, SDC4, SEL1L, DCUN1D4, ISG20L2, PECAM1, BHLHE41, LYST, CR1L, ANKRD44, SEZ6, TMX4, ZFP64, TDRD3, RREB1, LSM12, GDF6, ADD3, CCDC60,
ABCC9, PDLIM1, CNOT1, VPS8, TLN2, NDFIP1, NXN, TTC8, TMEM163, ATG10, FAM13C, JAM2, OCA2, ARL15, RARB, FAM161B, MYB, KCNIP1, DAB2, DOCK4, RBFOX2, IGF2R, ATXN7L1, PPARGC1B, RWDD1,
IRF2, RPH3A, ATG14, SLC16A7, UEVLD, ANKDD1B, COA4, HK1, KIF24, RAPGEF2, CEP89, RGS6, RUSC2, STK32C, RUNX2, CLSTN2, CCDC88A, DAPL1, WDR11, PPFIA2, MLLT10, LHFPL6, PANK3, OTUD5, GRPEL1,
NDUFA5, PEPD, TMEM132B, CDH2, PTK2, DNAJC8, NTF4, SPOP, SPATS2, SGMS1, TRAF3, GPR87, PCSK4, PCSK6, RBMS1, CISD2, UNC5CL, CUBN, YARS1, VEPH1, MIGA1, ACSL3, OAS2, EPAS1, NKTR,
CREB3L2, MCPH1, TTC28, TSHZ2, CDH22, TAF5, DRG1, MTHFD1, SHISA9, BLNK, XPOT, EIF3J, UBE2E2, ACBD5, COL15A1, MDC1, ZBBX, KCNK12, KANK1, SH3PXD2A, EIF4EBP1, GPC6, STAT4, STON2, TMEM71,
ISM1, HINT1, BCKDHB, PSMB7, PHF7, MORN4, MAMDC2, EIF4H, DUSP3, MIB2, RANBP17, PKHD1, PFKFB2, TMEM38B, MARS1, CACNA2D1, VPS25, DLST, TBC1D14, MAGI3, FOXP1, EIPR1, C5AR2, LARGE1, DNM3,
ACSL5, TENM1, DNAJC16, MFSD11, DPT, SLMAP, TMEM108, BAZ2A, KIF18A, ATRNL1, SH3BP1, KAT2B, WASF1, CDH26, SRP9, RAD18, FAM178B, OTX2-AS1, ATP6V0A4, CTBP2, PTPRT, CLIP1, PALM3, CACNA1C, FARS2,
TGM5, CDC23, MSH4, UBASH3B, EIF4E, FRMD4A, IDH2, PLEKHA7, PDSS2, IL17RD, NFXL1, CTNND1, CCDC66, TTC29, LHX4, TM9SF1, MAP2K6, PAH, HIPK3, MYNN, AGAP1, NUP93, FLVCR2, RIOX2, PHKB,
KCNA6, EYA1, PCNP, COG5, ATIC, CYB5A, TMEM70, PIP5K1B, PANK2, IARS1, ALG6, KLKB1, MSX2, CRK, ITGA9, OPCML, BAG5, ZFHX3, KCNN2, PPAT, SYT4, ACACA, LDB1, FILIP1, ARHGAP24,
C2CD2L, BRINP3, TSPAN15, BOK, APLF, PIK3R1, CCDC91, RIOK1, HDGF, RNF13, SCRN3, INSM2, FLYWCH1, ATG16L1, ZFYVE1, ME2, ZNRF3, USP38, GK5, GRM8, HMCN2, FAM107B, OSBPL10, ALDH7A1, WDR25,
DRC8, HACE1, PRR3, UBE4B, AFAP1L1, AADACL3, MPHOSPH8, TBC1D4, SNAI2, ABTB3, PPM1D, SNX30, RAB7A, ENC1, ANKRD26, PHLDB3, NRP2, DCLK1, FOXM1, URGCP, DOK7, CHST8, ERBB4, NDUFA10, HMG20A,
RPS9, SRBD1, MYO3B, AKAP12, EFS, SNX4, JAZF1, CALD1, MMP1, PDIK1L, PPFIBP1, SYT14, CEP350, PRKAA2, EIF1, AVEN, FUCA1, RFTN1, TTC4, RECK, NFYC, SLC35C1, COMP, NSUN4, SYN3,
SRPK2, SSBP2, MYCT1, TTBK1, SLC68A1, PLD3, TUT7, PDE7B, CFAP70, GRIA3, TMED2, PMS1, HACD1, ACTL6A, SMOC2, MED7, AJAP1, GOLGA3, TRIM9, TMEM17, TAF3, SESTD1, NFIC, AGFG2, EIF3B,
RPN1, HACD3, KPNB1, HHIPL1, EPB41L2, SORCS2, QPCT, MTO1, NR3C2, SBF1, RCC1, KCTD1, SLC45A1, BEND3, JPH1, EXOSC8, MAPK1IP1L, TMEM128, UBE2G2, APPBP2, PDZRN4, ATXN7L3B, CHST11, MICAL3, ADHFE1,
SIRT4, SIAH2, RBM17, CRLF3, ADAMTSL4, SDC3, CYRIA, SAMD4A, TMCC3, XPO5, MOV10L1, CDK5RAP2, FBXW10, IL6ST, HSCB, GAS1, KMT5B, ZNFX1, GMDS, PAK5, FKBP2, SIPA1L2, DCAF10, ATP10B, NCEH1,
ARSI, PTPRK, SLC2A13, MAML3, FBXO34, MTHFD2, ATP8B4, NRIP1, BBS2, D2HGDH, TMED10, RFWD3, ADK, CRTAC1, DPYSL2, TWF1, STARD13, SAAL1, CENPW, CHD6, SLC12A5, MYBPC2, CHD2, UBE2K, TTLL1,
NIT2, ANXA7, PIK3CB, HTR3A, PDK4, CEPT1, PITPNB, ABCA5, EFCAB6, PTPN14, AGTPBP1, PLEKHG1, SPATA13, DTD1, TJP2, LLGL2, ASTN2, SLC44A2, SMAD2, NAA60, DROSHA, ALPK2, NMNAT3, ITGA6, GPR45,
FSTL1, SNRNP48, ZSWIM7, L1TD1, SMARCAD1, ADRA1B, ZNRF1, GNB2, FRMD3, MOB3B, LAMA4, HUS1, RBM20, UPF2, SEC14L2, HDAC9, MRPS35, COG8, SEC62, MED15, HNF1B, NXPH1, UNKL, MAST4, ARHGAP44,
EML5, SHC3, PCDH15, NUP85, MRPS27, TRPM4, FABP12, HIC2, PPP4R1, RBM39, STRN, TRAF3IP2, AMPH, SPEN, ARSB, ODF2, CUTC, BMP1, DOCK1, PLEKHA5, GDE1, NEK5, SACS, LPP, CARD11,
HOPX, TM9SF2, CCL11, FNTB, B3GALNT1, FANCC, RIF1, S100A6, MMAA, RPL37A, MESD, TACC1, PLBD1, BBS9, CLVS1, MAPK14, JAK1, PGM2, ROR2, YPEL2, STK10, ASXL3, COL19A1, NOTCH2, HOXB9,
NEMP2, ASNSD1, ACAD9, TRANK1, CAMK1D, PHLPP1, MEGF11, RMND5B, FRMD5, DAB1, ZBTB16, RAB3B, SBK1, ADIPOR1, RTN4IP1, LONP2, MORC3, TASP1, FGGY, RBM25, SYT17, PLEKHG2, CASTOR2, FASTKD1, ARID5B,
PRC1, LSS, TMTC3, CRTC3, CTNNA1, RASGRF1, IQCJ-SCHIP1, LMNB2, ESRRB, ADCY2, GORASP2, PAFAH2, SLC23A2, AK5, MCM9, FREM2, DDAH1, GNG7, ABCA3, RAMAC, DLL4, ID2, PARP1, SLC2A12, GLT8D2,
STT3B, LENG1, KREMEN1, HDAC8, GOT1, HADH, PATL2, PDZRN3, DCBLD2, GLIS3, SEZ6L, PACRG, PM20D2, FBXO24, GCLC, CAMTA1, GPC3, KLHDC10, IGFBP5, NUDT19, ZC3H12B, FLT1, CTSK, ZCCHC3, UCK2,
CDK15, TAX1BP1, CLDN12, PRKAR2B, CPXM2, RTN1, CDKL4, KLHL24, HSPBP1, RBSN, KIF14, TSPAN3, HMGXB3, WRNIP1, AFG3L2, NCKAP5, DCUN1D2, INTS4, SORD, PRDM13, PNMA2, KNTC1, GLCCI1, E2F7, TMEM59,
ACTR1A, KIDINS220, GRIN3A, CGN, YEATS2, TIAM1, PLEKHA2, ZC2HC1A, HSDL2, AMOTL1, TNPO1, PELI1, GRM3, CACNA1D, NUS1, APLP2, SSH1, CDKN2AIP, NBN, FLRT3, SLC35D1, SCGN, MED27, TMEM60, NR2F2,
ARID1B, FHOD1, BCL7C, ADAMTS18, LRRC43, FBXL20, UXS1, EGFR, STRAP, PSMD14, NOS1, PIEZO2, OIT3, KDM2A, SMAP1, DDX4, SMARCA2, SLC25A3, PTPRO, CADM1, GLI2, PLXNA2, FRY, TENT2, UVRAG,
ART3, FGF9, NPAS1, RIPPLY2, LYRM4, DCTD, SLCO3A1, HMGN3, ZRSR2, ZMYM6, CNKSR1, CFAP20, ATP10D, GNE, PDE4B, FAM135B, NACA, DGKH, KSR2, NAPG, INO80D, TEAD1, CCND3, AGPAT5, LIMCH1,
PLA2R1, FAM151A, MDM4, PIEZO1, LAMA1, CDK14, POU2F1, CASP8, GABRB2, NKX2-2-AS1, IER3IP1, SETX, ADARB1, CNIH3, NLK, CLIC4, RBFA, DMRTB1, SECISBP2L, UBR5, CLPB, OSBP, S100A11, MYOM1, ATAD5,
SLC15A5, RPF1, STRIP2, KIZ, ATG4C, TNS3, MPDZ, TEC, DNAH11, PLEKHH1, OPA1, IGF2BP3, UBA52, MNAT1, EMB, ARHGEF17, SFPQ, MYO1D, SP9, GLE1, TRAF3IP3, PLXNA4, SH3GL3, ACBD6, ADGRL2,
HIP1, HPSE2, FRMD4B, PI4KA, LRBA, ABCC2, ST14, PRPF18, PPIH, CNOT2, CRLS1, ABLIM2, BRD3, MACROH2A1, MBP, DDX5, DHFR, COL5A2, THSD4, LYN, CIRSR, LMO7, PNPLA1, OSBPL9, APPL1,
PFDN2, PANX3, PPIC, PPIP5K1, CDKN2A, ADNP, ATP5F1A, ZSCAN12, RCSD1, DNMT1, ALKBH2, LETM2, CDH13, PI16, NPAS3, CADPS, STIM1, PPP1R1C, ATP6V1C2, CTDSPL, FBN1, SIPA1L3, CCDC30, LCMT1, GLB1,
TM9SF4, SLC5A11, RALGAPA1, DHX37, DIP2B, GJB3, MCU, ARHGAP26, HMOX1, RALY, ACTN1, CCSER1, ARRDC3, PIGB, LRRC20, SLC35F1, ERI3, GALNTL6, SMARCA4, CHCHD3, ZCCHC7, PARD3B, UBXN2A, FANK1, CCNG2,
TRIM2, TSGA10, DENND5B, ZC3HAV1L, PKP4, MYH14, VGLL4, SPRR1A, TXLNA, NSF, CMTR1, PTCH1, EPHA4, GPAM, GAREM1, UPF3A, WIPF3, SNX8, TTI1, SLC1A3, WDR91, FXR2, DLGAP2, KLHL22, CDNF,
SYS1, EXT2, NDUFA6, MRPL22, PIK3C3, NTM, SNAPC1, UGGT2, TNS2, ATP8A2, PLPPR2, PLA2G7, BAHCC1, POR, LNX2, DOK5, MSRB3, RAF1, ABL2, RALGPS1, MOXD1, ENTPD5, ELAVL2, FUBP3, CDK7,
DIRAS2, CCN2, FAM133B, RFFL, FBXO4, SPAG7, ARPC5L, SH3BGRL2, CSPP1, ATP8A1, KY, STIL, AP2B1, KRT18, RABEP2, CLIP4, CLCA2, INPP4A, PTTG1IP, COL23A1, NUP42, WNT5B, PHLDA2, DCAF12, APBA1,
BMP8A, GALNT7, CSNK1A1, COTL1, TMEM132D, SNCAIP, CDH4, TOX, PCDH10, PRKN, SPG7, JMJD4, MRPL48, ATAD2, FBXO36, FARP1, SYT12, GRIN2A, RAB19, RNF187, SRSF5, CCDC15, ZFAND3, SEC14L5, HAPLN2,
PTPRM, STC1, GAB2, HYCC1, CAST, KIAA1217, NINJ2, NSUN6, RASGRF2, RAI14, ZSCAN29, EDEM2, GALNT1, ZFAT, SERTAD2, UBE2L6, POLR2G, ANO6, PI4K2B, MYADM, PLCB1, FOXN3, TMEM161B-DT, NSMCE2, CUL4A,
RALGPS2, CDC42SE2, CASQ2, MLF2, PTPRJ, MYO1E, ZBTB38, RNF152, GCNT2, ZBTB49, PKM, ADCY10, CFI, PAN3, PCID2, PRND, HSD17B4, SREBF2, MED21, RWDD3, OASL, ANKRD33B, ARHGAP21, MRTFA, TOMM20L,
HDAC3, LHX5, TMEM41A, TMEM98, NUP107, SEPHS1, PLAGL1, MINPP1, WHAMM, STAT5B, CDKAL1, CRAMP1, HYDIN, EXOC5, SDCCAG8, GLRX, NUDT15, LRP2, LCA5L, ARIH2, BICRA, SLC38A4, RACGAP1, CD247, TRPM1,
RNF10, ATL1, LPGAT1, EXPH5, IL12RB2, PPP2R5A, SNAP29, IQUB, CDCA7, MAN1C1, BCAS3, RORA, COQ5, AGRN, FASTKD3, CYB5R4, KCNA5, LYPD6, MYH9, ARHGAP15, ANKAR, STOX1, INSL5, TOGARAM1, LPCAT1,
CARF, MYCBP2, SLC25A13, FRYL, ELMO1, COL4A4, USP46, PIGU, LGR6, MAPK4, PRRG2, ENTREP2, BARD1, GTF3C2, MTDH, MARK1, MEIS2, ITPR1, EDEM1, HS6ST3, MAP4K4, NEGR1, USP31, SH3RF2, TNS4,
CDYL, MRPL45, UBALD1, GPSM2, WDR76, MMS19, USP7, NUP155, MYL12B, NCOR1, CTTNBP2NL, JARID2, YLPM1, GPRASP3, KIF1B, SERTAD4, CCDC69, CPZ, ADAM12, KIF13A, RNF14, MACROH2A2, CEP250, UBR3, MAP3K2,
KHDRBS1, DPPA4, TNIP1, ARHGEF10L, MAMLD1, TCFL5, SCNN1G, DPY19L1, MACF1, UBASH3A, WDR64, WDR72, RND3, CHST12, BLVRB, ADGRB3, GSE1, FBXO7, TNRC18, TTC7A, KAT14, CEP41, HCN1, LRCH3, EPN2,
GCOM1, MMP17, PCCA, AZIN1, SGMS2, ECT2, ARMC8, CTNNAL1, RAVER2, NOS1AP, MAPK9, RBPMS, EPS15, TNIK, RPL17, SDK1, SYVN1, FBXO38, FAT4, GRIP1, SRCIN1, EIF4B, FJX1, CRYGS, PDE4C,
IL31RA, RNASE10, SIL1, PRKCB, TAS1R2, PEBP4, NCOA5, SLC24A3, PCCB, CDC16, CPS1, SKOR2, ANKRD40, CYP2W1, CDH20, JAK2, RABGAP1L, DAAM1, SWAP70, MICU2, NYX, SF3B1, IRAK2, EPB41L3, NOP58,
NEUROG2, CRKL, HS3ST1, LRCH1, IQGAP2, LEPR, HS2ST1, EXOC2, TRIM27, SLC6A6, SLCO2B1, SEMA5A, CEP72, RAB8A, F5, FBXO9, LPAR3, OTX1, MYO16, EVI5, TCP11L1, DSTN, SLC28A3, SHISA6, MATR3,
BCL2L1, OPN5, DNAAF1, RANBP3L, MEMO1, RAB14, ST6GALNAC3, EXOC4, MMP3, DNAAF5, MTPAP, DGKE, ATN1, SENP7, PCSK5, POC1B, LETM1, CCDC3, BEND7, DBX2, ZMYND8, TRIM59, SLC25A28, IPO11, RBM7,
MAPKAPK3, FAM78B, PTPRA, TNN, TMEM145, KCNMA1, MAP3K9, RNF144B, PSTPIP1, MAGED1, SERINC3, MAPT, DHX40, ANKRD55, MARK3, CLYBL, STIM2, CABIN1, PTPRG, MICU1, LMX1B, FNDC3B, AFG1L, PDE3A, TOPBP1,
DNAJC5B, CAPN11, IGSF21, OCRL, YWHAB, INSR, RETREG1, EBF3, STRA8, P2RX7, H2BC4, MYOM3, LRGUK, DOP1A, STK24, GPR157, DOCK5, ARHGEF28, MKX, PRDM2, FAM151B, MYO10, ANK3, SNAPC3, MLST8,
PPA2, AICDA, TRAM2, KLHL29, GULP1, ARFIP1, PPEF2, PLA1A, FRAS1, RAPGEF1, SRC, ATXN1, MRAS, SARAF, WASL, MSMO1, MTAP, AK2, ADARB2, WNT16, SEC22A, FMNL2, AFF3, BMPER, L2HGDH,
CACNA1A, GALNT14, NT5C2, FAM163A, COPA, VCP, MMP10, TYW3, PAG1, PHACTR2, PRSS36, CHAT, RTN2, C8B, SGCD, CHGB, RYR2, RNF24, ENSA, CASP7, TRIM37, NAV3, TDRD1, CLNK, PRDM1,
ACACB, GATAD2A, COQ3, ADAMTS3, TTLL5, BZW2, CYRIB, TINAGL1, ATF2, ADSS2, ISX, CHAF1B, MAPRE2, TTC33, CDKL3, COMMD1, DYSF, RNF181, USP11, ASAH1, PPM1E, TMEM62, FHOD3, PDZD2, XPO6,
ELF2, MTX2, GCNT1, UBE2G1, ZHX3, TMED5, ZCCHC9, RIGI, CERS3, IGF2BP1, P3H1, XPR1, PADI3, ARPP21, RNF44, GRIN1, SLC38A12, GPX4, FBXL13, GOLGA7, MFSD1, ETV5, EHD4, NRG4, RUFY3,
AKAP6, EPB41L1, ERBB2, RLBP1, GLS, ARG1, WDR7, PKNOX1, NME6, IFT140, USP15, BSG, SOCS2, TUBG2, FNBP4, NDUFAF2, PCGF5, UBE2J1, DOCK9, G3BP2, WDR47, SLC41A2, RAPGEF4, SLC6A5, ABCA6,
GNPDA2, GRXCR1, AJUBA, POLR3E, NDUFB7, HSPA4, SH3RF3, VMP1, ABCA4, FANCL, DBR1, UBTD2, NFS1, SP1, TXNRD1, COLEC11, CCT5, FAM110B, ERICH1, TPO, SCYL2, NPNT, CD101, BICDL2, FGF20,
INTS3, BICC1, PLEKHH2, CCDC92, GAPDHS, SHMT1, PSPH, ERG, CCDC117, LCN8, ADAMTS12, AK8, PDE10A, DEPTOR, SH3PXD2B, AP1S3, MICALL1, BMAL2, PCNT, YWHAE, CALHM1, BTAF1, MTCH2, ADGRV1, NVL,
TMEFF1, ADGRF5, CAPN7, KAT6B, SIGIRR, NDUFC1, DNMBP, FGD4, DRC2, MXI1, FPGS, CDK20, SRSF1, KBTBD11, EML6, MTA2, LMO2, DTNA, MAST2, SLC44A5, EHD1, MAP4K5, RELA, PLCL2, FRMPD1,
SLC38A9, CACNA2D3, ABTB2, COG3, ARAP2, CPNE9, PTPN13, PDE7A, HOXD1, RNFT2, DENND4C, CEP112, INPP5F, GRAMD1B, KCNAB1, MYRIP, COBLL1, ETV6, ALPI, PARVB, FBXL12, YIF1B, SUFU, KIF16B, MACROD2,
LSAMP, SLC16A14, ETS2, ACTR2, NR1H4, FLNB, ATP6V0A2, CCNF, RRAS2, MRPL49, RERE, PRSS16, ARHGEF3, HIPK2, VPS13C, ARID1A, CCDC138, KIFAP3, PLK4, CXCL1, ZFC3H1, EIF4EBP2, GLS2, TENM2, GRIN2B,
SUSD5, FAF1, OSCP1, TEAD4, WIPF2, TBC1D22A, SECISBP2, NRXN3, ZFP42, DENND1A, CKAP2L, AP4S1, ITGA1, PALM2AKAP2, CNNM2, FIG4, RASSF3, DSTYK, SEC23A, WDR44, FOXJ3, NEK1, RABIF, RASA2, RNF125,
SLC25A12, TEX14, TPX2, ACAP2, DPP8, SLC3A1, PTBP3, TANC1, NDE1, STARD5, GMFB, SS18L1, L3MBTL4, FEZ2, FERMT2, PPP1R12B, KL, SPOCK1, HTRA3, PDCD6, TCF20, ENOX1, CYP7A1, LRRC1, DMPK,
PROM1, COL4A3, TSPAN18, EBF1, FGFR4, DNAL1, TGFBR3, P3H3, PDE4DIP, RALGAPB, DIXDC1, AGFG1, NAV2, EIF4G3, ZSWIM6, H3-3B, CDK17, SPRED2, NAGS, LRIG1
